Organism: Xenopus laevis
Source: Gene Ontology annotations
Aspect: biological process
Evidence codes: IEA electronic annotation

Genes annotated directly: acts upstream of or within, IEA (16):
runx1.S cd40.S ccn1.L mul1.L ccn1.S rreb1.S bmp4.L cd40.L tnfrsf11a.L bmp4.S runx3.S runx1.L rreb1.L itgb1.S add1.L add1.S

Further genes annotated to more specific terms (105):
- akirin1.L (akirin 1 L homeolog)
- akirin1.S (akirin 1 S homeolog)
- alx1.L (ALX homeobox 1 L homeolog)
- ambra1.S (autophagy/beclin-1 regulator 1 S homeolog)
- amigo1.S (adhesion molecule with Ig-like domain 1 S homeolog)
- aplnr.L (apelin receptor L homeolog)
- aplnr.S (apelin receptor S homeolog)
- ascl1.L (achaete-scute family bHLH transcription factor 1 L homeolog)
- atp11a.L (ATPase, class VI, type 11A L homeolog)
- atp11a.S (ATPase, class VI, type 11A S homeolog)
- bcl6.L (BCL6, transcription repressor L homeolog)
- bcl6.S (BCL6, transcription repressor S homeolog)
- bmp2.L (bone morphogenetic protein 2 L homeolog)
- bmp2.S (bone morphogenetic protein 2 S homeolog)
- bmp7.L (bone morphogenetic protein 7, gene 1 L homeolog)
- bmp7.S (bone morphogenetic protein 7, gene 1 S homeolog)
- bmpr2.S (bone morphogenetic protein receptor type II S homeolog)
- brd4.L (bromodomain containing 4 L homeolog)
- brd4.S (bromodomain containing 4 S homeolog)
- brinp1.L (bone morphogenetic protein/retinoic acid inducible neural-specific 1 L homeolog)
- brinp1.S (bone morphogenetic protein/retinoic acid inducible neural-specific 1 S homeolog)
- brinp2.L (BMP/retinoic acid inducible neural specific 2 L homeolog)
- brinp2.S (BMP/retinoic acid inducible neural specific 2 S homeolog)
- brinp3.L (bone morphogenetic protein/retinoic acid inducible neural-specific 3 L homeolog)
- brinp3.S (bone morphogenetic protein/retinoic acid inducible neural-specific 3 S homeolog)
- btg1.S (B-cell translocation gene 1, anti-proliferative S homeolog)
- cdh2.L (cadherin 2 L homeolog)
- csf3.L (colony stimulating factor 3 L homeolog)
- csf3.S (colony stimulating factor 3 S homeolog)
- dab2.L (Dab, mitogen-responsive phosphoprotein, homolog 2 L homeolog)
- elapor2.L (endosome-lysosome associated apoptosis and autophagy regulator family member 2 L homeolog)
- ephb1.S (EPH receptor B1 S homeolog)
- ets1.S (v-ets avian erythroblastosis virus E26 oncogene homolog 1 S homeolog)
- fgf1.L (fibroblast growth factor 1 L homeolog)
- fgf2.L (fibroblast growth factor 2 L homeolog)
- fgf9.S (fibroblast growth factor 9 S homeolog)
- fmr1.L (fragile X messenger ribonucleoprotein 1 L homeolog)
- fmr1.S (fragile X messenger ribonucleoprotein 1 S homeolog)
- foxd3.L (forkhead box D3 L homeolog)
- foxd3.S (forkhead box D3 S homeolog)
- foxg1.L (forkhead box G1 L homeolog)
- foxo3.L (forkhead box O3 L homeolog)
- gdf5.L (growth differentiation factor 5 L homeolog)
- gdf5.S (growth differentiation factor 5 S homeolog)
- gdnf.L (glial cell derived neurotrophic factor L homeolog)
- gdpd5.S (glycerophosphodiester phosphodiesterase domain containing 5 S homeolog)
- hes2.L (hes family bHLH transcription factor 2 L homeolog)
- hmces.L (5-hydroxymethylcytosine binding, ES cell specific L homeolog)
- il11ra.L (interleukin 11 receptor subunit alpha L homeolog)
- impact.L (impact RWD domain protein L homeolog)
- irx1.L (iroquois homeobox 1 L homeolog)
- irx2.L (iroquois homeobox 2 L homeolog)
- irx3.L (iroquois homeobox 3 L homeolog)
- jag1.L (jagged 1 L homeolog)
- jag1.S (jagged 1 S homeolog)
- jup.S (junction plakoglobin S homeolog)
- kdm1a.L (lysine (K)-specific demethylase 1A L homeolog)
- klhl25.L (kelch like family member 25 L homeolog)
- kmt5b.L (lysine methyltransferase 5B L homeolog)
- kmt5b.S (lysine methyltransferase 5B S homeolog)
- kmt5c.L (lysine (K)-specific methyltransferase 5C L homeolog)
- lhx1.L (LIM homeobox 1 L homeolog)
- llph.S (LLPH S homeolog)
- loxl2.L (lysyl oxidase like 2 L homeolog)
- mapk14.S (mitogen-activated protein kinase 14 S homeolog)
- metrnl.L (meteorin, glial cell differentiation regulator-like L homeolog)
- mff.L (mitochondrial fission factor L homeolog)
- mff.S (mitochondrial fission factor S homeolog)
- mief2.S (mitochondrial elongation factor 2 S homeolog)
- mtdh.L (metadherin L homeolog)
- mtdh.S (metadherin S homeolog)
- mtor.L (mechanistic target of rapamycin kinase L homeolog)
- mturn.S (maturin, neural progenitor differentiation regulator homolog (Xenopus) S homeolog)
- neurod4.L (neuronal differentiation 4 L homeolog)
- notch3.L (notch 3 L homeolog)
- nudt21.L (nudix hydrolase 21 L homeolog)
- numb.S (numb homolog S homeolog)
- numbl.L (numb homolog-like L homeolog)
- olfm1.S (olfactomedin 1 S homeolog)
- pak3.L (p21 protein (Cdc42/Rac)-activated kinase 3 L homeolog)
- pithd1.L (PITH (C-terminal proteasome-interacting domain of thioredoxin-like) domain containing 1 L homeolog)
- plaa.S (phospholipase A2-activating protein S homeolog)
- ralbp1.S (ralA binding protein 1 S homeolog)
- rara.S (retinoic acid receptor alpha S homeolog)
- rassf10.L (Ras association (RalGDS/AF-6) domain family (N-terminal) member 10 L homeolog)
- rbm24.L (RNA binding motif protein 24 L homeolog)
- rbm24.S (RNA binding motif protein 24 S homeolog)
- rest.L (RE1 silencing transcription factor L homeolog)
- rest.S (RE1 silencing transcription factor S homeolog)
- runx2.L (RUNX family transcription factor 2 L homeolog)
- serpinf1.L (serpin peptidase inhibitor, clade F (alpha-2 antiplasmin, pigment epithelium derived factor), member 1 L homeolog)
- sox12.S (SRY-box 12 S homeolog)
- srpx2.L (sushi-repeat containing protein X-linked 2 L homeolog)
- syap1.L (synapse associated protein 1 L homeolog)
- syap1.S (synapse associated protein 1 S homeolog)
- tcf12.L (transcription factor 12 (HTF4, helix-loop-helix transcription factors 4) L homeolog)
- tcf3.L (transcription factor 3 L homeolog)
- tesc.L (tescalcin L homeolog)
- tgfb1.L (transforming growth factor beta 1 L homeolog)
- tp53bp1.L (tumor protein p53 binding protein 1 L homeolog)
- ventx1.L (VENT homeobox 1 gene 1 L homeolog)
- wnt3a.L (Wnt family member 3A L homeolog)
- wnt5b.S (Wnt family member 5B S homeolog)
- yme1l1.L (YME1 like 1 ATPase L homeolog)
- yme1l1.S (YME1 like 1 ATPase S homeolog)

GO term: positive regulation of developmental process
Any process that activates or increases the rate or extent of development, the biological process whose specific outcome is the progression of an organism over time from an initial condition (e.g. a zygote, or a young adult) to a later condition (e.g. a multicellular animal or an aged adult).
Identifier: GO:0051094
Synonyms: up regulation of developmental process; up-regulation of developmental process; upregulation of developmental process
Parent terms: is a positive regulation of biological process; is a regulation of developmental process
Regulates: positively regulates developmental process
Child terms with annotated genes: positive regulation of mitochondrial fusion (2); positive regulation of embryonic development (1); positive regulation of cell differentiation (76); positive regulation of epidermis development (2); positive regulation of isotype switching (5); positive regulation of developmental growth (5); positive regulation of nervous system development (15); positive regulation of dendritic spine development (3); positive regulation of cartilage development (3); positive regulation of mitochondrial fission (4); positive regulation of animal organ morphogenesis (1); positive regulation of vasculature development (7); positive regulation of morphogenesis of an epithelium (3); positive regulation of anterior head development (1)
